Disease: spermatogenic failure 45
Species: Xenopus tropicalis
Database: Alliance of Genome Resources disease annotations
Description: A spermatogenic failure characterized by male infertility due to severe teratozoospermia with multiple morphologic abnormalities of the flagella and disruption of the axonemal complex and mitochondrial sheath that has material basis in homozygous or compound heterozygous mutation in the DNAH2 gene on chromosome 17p13.1.
Identifier: DOID:0112163
Synonyms: DNAH2-RELATED CONDITION; SPGF45
Parent terms: is a autosomal recessive disease; is a spermatogenic failure
Evidence codes: IEA electronic annotation

Associated genes (1):
- dnah2 (dynein, axonemal, heavy chain 2): implicated via orthology, IEA based on DNAH2 (Hsa)
